Phenotype: recovery from pheromone-induced cell cycle arrest: normal
Species: Saccharomyces cerevisiae S288C
Database: Saccharomyces Genome Database phenotype annotations
Description: Resumption of the cell cycle after the arrest that occurs in response to the presence of mating pheromones from cells of the opposite mating type.

Genes whose perturbation gives this phenotype (1):
- CNA1 (calcineurin catalytic subunit A): null, classical genetics, little effect whereas recovery is abolished in a cna1 cmp2 double mutant PMID:1281518
